Newcastle disease virus strain HER/33: curated Gene Ontology annotations
Source: UniProt-GOA
Evidence codes: ISS sequence or structural similarity

exo-alpha-sialidase activity (molecular function, GO:0004308)
- HN (Hemagglutinin-neuraminidase): enables, ISS

host cell plasma membrane (cellular component, GO:0020002)
- HN: located in, ISS

virion membrane (cellular component, GO:0055036)
- HN: located in, ISS
